ECE1
Homo sapiens, Harmonizome dataset Pathway Commons Protein-Protein Interactions

endothelin converting enzyme 1. The protein encoded by this gene is involved in proteolytic processing of endothelin precursors to biologically active peptides. Mutations in this gene are associated with Hirschsprung disease, cardiac defects and autonomic dysfunction. Alternatively spliced transcript variants encoding different isoforms have been noted for this gene.[provided by RefSeq, Sep 2009] (NCBI Entrez Gene Database, 1889)

Link: http://www.ncbi.nlm.nih.gov/gene/1889
Set type: interacting protein
Association: protein-protein associations from low-throughput or high-throughput protein-protein interaction data
Measurement: association by data aggregation

Genes (118):
A2M, ACP2, ADGRE5, ADNP, AGT, APMAP, ASAH1, ATP1B3, ATP6AP1, BSG, BTD, BTN2A1, CALCA, CD109, CD276, CD36, CD44, CLN5, CLPTM1, CLU, COL5A1, COLGALT1, CRTAP, CSNK1A1, CTSD,
DBN1, DNAJC5, DNASE2, DPP7, DSG1, EDN1, EDN2, EMC1, ERO1A, EYS, FAF2, FBN1, FBXO6, FKBP10, FKBP9, FOLR1, GAA, GBA1, GLMP, GNS, GUSB, HEXA, HSPA13, HYOU1, IGF2R,
ITGA3, ITGA5, ITGAV, ITGB1, KNG1, L1CAM, LAMA5, LAMC1, LAMP1, LAMP2, LAMTOR2, LGALS3BP, LNPEP, M6PR, MAN2B1, MARCKS, MYOC, NCEH1, NCSTN, NOMO1, NPC1, NUP210, P3H1, P4HA1, P4HTM,
PCYOX1, PIGR, PIGS, PIGT, PLA2G15, PLOD1, PLOD2, PLOD3, PLXNB2, PODXL2, POFUT4, PPT1, PSAP, RPL19, RPS26, RPSA, SCARB1, SCARB2, SEL1L, SERPINA1, SETD3, SGSH, SIAE, SLC3A2, SSR1,
SSR4, STOM, STT3A, STT3B, SUMF1, SUN2, TFRC, TMX3, TPBG, TPP1, TREML2, TSPEAR, TUBB, TUBB4A, TXNDC15, UBC, VMA21, VPS37C
